Organism: Mus musculus
Source: MSigDB 2026.2.Mm, GO cellular component

Members (5):
- Pde6c (phosphodiesterase 6C, cGMP specific, cone, alpha prime)
- Opn1sw (opsin 1 (cone pigments), short-wave-sensitive (color blindness, tritan))
- Gnat2 (G protein subunit alpha transducin 2)
- Opn1mw (opsin 1 (cone pigments), medium-wave-sensitive (color blindness, deutan))
- Pde6h (phosphodiesterase 6H, cGMP-specific, cone, gamma)

Gene list: GOCC_CONE_PHOTORECEPTOR_DISC_MEMBRANE
cone photoreceptor disc membrane
Exact source: GO:0120201
